Organism: Xenopus tropicalis
Source: Alliance of Genome Resources disease annotations
Evidence codes: IEA electronic annotation

Associated genes (2):
- casp10 (caspase 10): implicated via orthology, IEA based on Casp8 (Mmu)
- casp8 (caspase 8): implicated via orthology, IEA based on CASP8 (Hsa), Casp8 (Mmu)

Disease: autoimmune lymphoproliferative syndrome type 2B
An autoimmune lymphoproliferative syndrome that has material basis in homozygous mutation in the CASP8 gene on chromosome 2q33.
Identifier: DOID:0110116
Synonyms: ALPS2B; ALPS with recurrent viral infections; autoimmune lymphoproliferative syndrome type 2B (ALPS2B); autoimmune lymphoproliferative syndrome, type IIB; autoimmune lymphoproliferative syndrome with recurrent viral infections; caspase 8 deficiencies
Parent terms: is a autosomal recessive disease; is a autoimmune lymphoproliferative syndrome
